Organism: Drosophila melanogaster
Source: FlyEnrichr library GO Biological Process GeneRIF
Set type: genes linked to the term through PubMed papers that mention both

Genes (12):
aPKC ds dsh Egfr fj ft fz Galphao kermit Nek2 pk Vang

Gene list: establishment of epithelial cell planar polarity (GO:0090163)
